# SGK3

Organism: Homo sapiens
Source: Harmonizome dataset Pathway Commons Protein-Protein Interactions
Set type: interacting protein
Association: protein-protein associations from low-throughput or high-throughput protein-protein interaction data
Measurement: association by data aggregation

serum/glucocorticoid regulated kinase family, member 3. This gene is a member of the Ser/Thr protein kinase family and encodes a phosphoprotein with a PX (phox homology) domain. The protein phosphorylates several target proteins and has a role in neutral amino acid transport and activation of potassium and chloride channels. Alternate transcriptional splice variants, encoding different isoforms, have been characterized. [provided by RefSeq, Jul 2008] (NCBI Entrez Gene Database, 23678)

Genes (700):
ABI1, ABR, ACAP2, ACOT11, ACSF2, ACTN4, ADAM10, ADRM1, AGK, AHNAK, AIDA, AKT1S1, ANAPC7, ANKFY1, ANKRD11, ANXA1, ANXA11, ANXA2, ANXA3, ANXA4, ANXA5, ANXA6, ANXA7, ANXA9, AP1G1,
AP1M2, AP1S1, AP2A1, AP2A2, AP2B1, AP2M1, AP3B1, AP3D1, AP3M1, AP3S1, APP, APPL2, ARAF, ARAP1, ARAP3, ARCN1, ARF1, ARF4, ARF6, ARFGEF1, ARFGEF2, ARFRP1, ARHGAP1, ARHGAP17, ARHGAP18,
ARHGAP35, ARHGAP8, ARHGEF1, ARHGEF10L, ARHGEF2, ARHGEF26, ARL1, ARL15, ARL2, ARL5A, ARL6IP1, ARL8A, ARL8B, ASAH1, ASPSCR1, ATG3, ATG5, ATG7, ATM, ATP6V0C, ATP6V0D1, ATP6V1A, ATP6V1B2, ATP6V1C1, ATP6V1C2,
ATP6V1D, ATP6V1E1, ATP6V1G1, ATP6V1H, ATR, BAIAP2, BAZ1A, BAZ1B, BCAP29, BCAP31, BCCIP, BET1, BIN1, BLOC1S1, BLOC1S2, BLOC1S4, BLOC1S5, BLOC1S6, BNIP1, CAB39, CACYBP, CADPS2, CALM1, CALR, CANX,
CASK, CCDC50, CCND1, CDC23, CDC42, CDC42BPB, CDC42BPG, CDC42SE2, CDC5L, CDIPT, CDK1, CDK11A, CDK4, CDK5, CENPV, CFL1, CHD3, CHD4, CHEK1, CHMP1A, CHMP1B, CHMP2A, CHMP5, CHMP6, CHP1,
CIB1, CISD2, CKAP5, CLASP2, CLCN7, CLN5, CLPB, CLTA, CLTC, CNN2, CNPY3, COG3, COG4, COG5, COMMD3, COPB1, COPB2, COPE, COPG1, COPZ1, CPLX1, CPNE1, CPNE3, CSNK1A1, CSNK1D,
CSNK2A2, CTNNB1, CTNND1, CTSA, CUX1, DCTN2, DCTN3, DGKK, DGKQ, DIAPH1, DIDO1, DNM1L, DNM2, DNMBP, DOCK1, DOCK5, DOCK6, DOP1B, DST, DTNBP1, DUSP3, DYNC1H1, DYNC1I2, DYNC1LI1, DYNC1LI2,
DYNLL1, DYNLRB1, ECSIT, EGFR, EHD1, EHD4, EIF2B1, EIF2B2, EIF2B3, EIF2B4, EIF2B5, EIF2D, ELMO3, EPB41L2, EPB41L5, EPHA2, EPHB2, EPS8, EPS8L2, EPS8L3, ERBB3, ERBIN, ERGIC1, ERGIC2, ERGIC3,
ERLIN1, ERLIN2, ESR1, EXOC1, EXOC2, EXOC3, EXOC4, EXOC5, EXOC6, EXOC7, EXOC8, EXPH5, FERMT1, FGD3, FGD4, FIG4, FLII, FLNB, FLOT1, FNBP1L, FRMPD3, GAA, GADD45GIP1, GALC, GAPVD1,
GBA1, GBF1, GDI2, GIGYF2, GLYR1, GM2A, GNA11, GNAI1, GNAI2, GNAI3, GNAQ, GNAS, GNB1, GOLGA7, GOLIM4, GOLPH3, GOLPH3L, GOLT1B, GOPC, GOSR1, GOSR2, GPRC5A, GRB2, GRIPAP1, GRTP1,
GSK3A, GSK3B, GTPBP1, HAUS1, HAUS3, HAX1, HCFC1, HGS, HIP1, HIP1R, HLA-B, HLA-C, HOOK1, HOOK2, HSP90AA1, HSP90AB1, HSPA1B, HTT, ILK, ILKAP, IPCEF1, IQGAP1, IQGAP2, IQGAP3, IRF9,
IST1, ITCH, ITPK1, JAK1, KHDRBS1, KIF11, KIF1A, KIF20B, KIF2A, KIF4A, KIF5B, KIFC1, KLC1, KLC2, KLC4, KNTC1, LAMP1, LAMP2, LAMTOR3, LANCL1, LEMD3, LGMN, LGR5, LIN7C, LMO7,
LRBA, LRCH4, LRP10, LSG1, LYN, MAD2L1, MAP1S, MAP2K2, MAP2K3, MAP2K4, MAPK1, MAPK13, MAPK14, MAPK3, MAPK7, MAPK8, MAPK8IP3, MAPKAPK2, MAPKAPK3, MAPRE1, MARK2, MCM2, MOB1B, MON2, MOSPD2,
MTOR, MVB12A, MVP, MYH9, MYO6, MYO7B, MYOF, NAAA, NAGLU, NAPA, NAPG, NCAPG, NCSTN, NEDD1, NEDD4L, NEK6, NEK9, NEU1, NF1, NF2, NHERF2, NIBAN2, NKIRAS2, NRAS, NRBP1,
NSF, NSMCE3, NUDC, NUP50, OSBP, OSBPL10, OSBPL11, OSBPL3, OSBPL8, OXSR1, PACSIN2, PCTP, PCYOX1, PDCD4, PDCD6, PDCD6IP, PDK1, PDPK1, PDS5A, PDS5B, PDZD8, PGAM5, PHB1, PHB2, PHLDA2,
PHLDA3, PICK1, PIK3C2B, PIK3R1, PIK3R4, PIN1, PITPNA, PITPNB, PITPNM1, PKN2, PLA2G4A, PLA2G4B, PLEC, PLEK2, PLEKHA1, PLEKHA2, PLEKHA5, PLEKHA7, PLEKHF2, PLEKHG3, PLEKHH1, PLIN3, PLS1, PMF1, PPM1A,
PPM1B, PPP1CA, PPP1CB, PPP1R7, PPP1R9B, PPP2CA, PPP2R1B, PPP2R2A, PPP4R3A, PPP5C, PPT1, PRAF2, PRKAA1, PRKAB1, PRKAG1, PRKAR2A, PRKCD, PRKDC, PSAP, PSEN1, PTK2, PTK2B, PTP4A1, PTPN1, PTPN6,
PTPN9, RAB10, RAB11B, RAB13, RAB14, RAB17, RAB18, RAB19, RAB1A, RAB1B, RAB20, RAB21, RAB23, RAB25, RAB2A, RAB33B, RAB35, RAB3GAP1, RAB3GAP2, RAB43, RAB5A, RAB5B, RAB5C, RAB6A, RAB7A,
RAB8A, RAB9A, RABAC1, RABEP1, RABL2A, RABL3, RABL6, RAC1, RACGAP1, RACK1, RALA, RALB, RAN, RANBP1, RANBP17, RANGAP1, RAP1A, RAP1GDS1, RAP2B, RAPGEF4, RASL11A, RB1, RBX1, REPS1, RHEB,
RHOA, RHOF, RHOG, RHOT1, RHOT2, RIC8A, RIF1, RIMS1, RIN1, RINT1, RMND1, ROCK1, RPS6KA1, RPS6KA3, RPS6KA4, RPS6KA5, RRAS, RRAS2, RSF1, RSU1, RTN3, RUFY1, SACM1L, SAR1A, SCAMP1,
SCAMP2, SCAMP3, SCAMP4, SCARB2, SCFD1, SCFD2, SCNN1A, SCNN1B, SCNN1D, SCNN1G, SCP2, SCYL1, SDF4, SEC22B, SEC23A, SEC31A, SEC61A1, SEC61B, SEC61G, SEL1L, SELENBP1, SEPTIN10, SEPTIN11, SEPTIN14, SEPTIN2,
SEPTIN7, SEPTIN8, SEPTIN9, SFT2D2, SFT2D3, SH2D3A, SH3BP1, SH3GL2, SH3GLB1, SH3GLB2, SHB, SHD, SIGMAR1, SKP1, SLC25A33, SLC30A9, SMAD2, SMAD4, SMC1A, SMC2, SMC3, SMC4, SNAP23, SNAP29, SNAPIN,
SNF8, SNPH, SNTB2, SNX1, SNX12, SNX13, SNX14, SNX15, SNX17, SNX2, SNX27, SNX3, SNX4, SNX5, SNX6, SNX7, SNX8, SNX9, SPC25, SPECC1L, SPTBN1, STAG1, STAM, STAMBPL1, STARD10,
STARD5, STARD7, STAT1, STAT3, STAT5A, STAT5B, STAT6, STEAP3, STK38, STK39, STOML2, STX12, STX16, STX17, STX18, STX3, STX4, STX5, STX7, STXBP2, STXBP3, SWAP70, SYK, SYNE2, SYNJ2BP,
TAGLN2, TAOK1, TAOK3, TAP1, TAP2, TBC1D1, TBC1D10B, TBC1D15, TBC1D17, TBC1D4, TBC1D9B, TEC, TELO2, TFRC, TGFBRAP1, TJP1, TJP2, TLN1, TLN2, TM9SF1, TMED1, TMED10, TNFAIP8, TNK1, TOM1,
TP53BP2, TPX2, TRAPPC3, TRAPPC4, TRAPPC5, TRIM24, TRIM28, TRRAP, TSC1, TSG101, TTC19, TTI1, TUBGCP2, TXLNA, TXLNG, UBC, UCHL3, UHRF1, ULK3, UNC93B1, URGCP, USE1, USH1C, USO1, USP8,
USP9X, VAC14, VAMP3, VAMP7, VAMP8, VAPA, VAPB, VASP, VAV2, VIPAS39, VPS11, VPS16, VPS18, VPS25, VPS26A, VPS28, VPS29, VPS33A, VPS33B, VPS35, VPS36, VPS37B, VPS39, VPS45, VPS4A,
VPS4B, VPS51, VPS52, VRK1, VTA1, VTI1A, WASF2, WASH2P, WASHC2A, WASHC4, WASHC5, WASL, WDFY1, WDFY3, WLS, XPO4, XPO7, XPOT, YIF1A, YKT6, ZFPL1, ZFYVE1, ZW10, ZWILCH, ZWINT

Link: http://www.ncbi.nlm.nih.gov/gene/23678
